Organism: Homo sapiens
Source: TFLink, small- and large-scale evidence

Targets (2782):
EIF5A2 LRSAM1 CLTC FBXO46 MAPK14 SRSF7 FNBP4 TBC1D2B SEPTIN10 NOM1 GDPGP1 ACTR1A SEPTIN7 CPSF6 IQCE RRN3 REXO4 CBFA2T2 MPLKIP UTP18 ACTR3B CSTF2 ARID4A HSPA4 LSM14A
PITHD1 USP30 NUP54 EDF1 RPL27 MRPL34 STUB1 RASA2 PON1 RPP14 PGBD4 MARCOL ANP32B LMBRD2 COPS7A ABCE1 PHB2 RAB18 GATA2 YTHDF2 RNF19A C1QTNF6 ACVR2B MECOM NCSTN
CSGALNACT1 DLX4 RNF19B CEP43 DMWD DPY19L4 GNB1L ADGRF4 DROSHA SEC14L1 MATR3 STMN1 METAP1D C20orf202 RPS20 NSUN4 PYROXD2 ACAP3 TTC13 TSR3 NEK7 RPUSD1 BTG2 HOXC10 RPS6
CLPB NRBP2 SSBP2 ARL8B PEX1 DYNLL2 KDM5B TIMM21 TNFAIP1 WBP1L RPL12 ZNHIT6 ST7L SCML1 MTIF2 EHBP1L1 CERS2 C11orf98 RBM33 PPM1L C1orf122 MAF1 PIN1 HEXIM1 PRIM1
MRPL30 OSTC GNG4 SLC2A3 PHF12 CENPP OSBPL5 MYEOV KRT7 TRIP13 AMPD3 SUMO2 ZNF79 MXI1 KIF18B RERE CDCP2 UNC93B1 PDCD10 ATP5MJ RIDA DGKZ C12orf76 RAD52 KRT17
STRN SDHAF3 SEC13 CDCA8 DET1 SH3BP4 LYRM4 CHMP4B MAPK1IP1L BTRC FOXJ3 MED10 RASSF1 CXADR URB2 TIMM29 TMEM68 TFB1M SAMD11 ALDH1A2 EP400 PSMB1 SMARCE1 AKR1E2 MSANTD4
ZNF567 DVL3 IDH2 SDHD SRD5A1 CYB5R4 CCT4 HSPA1A BOD1 SKA2 EPB41 VWA7 VPS51 RNFT2 IQGAP2 VWA8 ALKBH2 PDPK1 TCERG1 KLF10 STRAP WASF1 QDPR PLEKHA2 NOX5
CARD10 SS18L1 CHM COPE ATAD2 TMEM132B MRPL51 WSB2 TRADD TMEM170A PIGX SRSF2 SLC30A1 CLINT1 GOLGA8B ZSCAN32 DXO PIP4K2B GLYATL2 EIF1AD FBF1 TRIM29 TICAM1 RABEP1 FAM3C
HNRNPC PRKAG2 FTL KRT15 TEPSIN UBAC1 AZIN1 RPS6KA5 FADS1 BIRC3 ANTXR2 ZNF106 AP3S2 CALM2 SLC33A1 BBS1 CHST12 TADA3 KCTD1 LPIN2 VXN UBOX5 PSMG2 PSMD11 PIP4K2A
RIN3 BET1 FHIP2A GDPD4 COMMD3 ATXN2L NDE1 ABHD5 JMJD4 LIN7B MEX3A ARL15 TMEM105 BUB3 SOCS1 ZFP42 MEF2C EXOC3 FAM81A RBSN ZNF302 ISG20 NPIPB8 ATF4 RECQL
UCK2 CLIC4 AGK RPL26L1 RAB12 MEGF6 PEPD AKT2 TBL3 GSK3A TDP2 ACAD8 SELENOO ZC3H10 LZIC GTF2E2 TRIAP1 MAZ PICALM IER3 RCCD1 TMEM222 PDE12 DSCC1 QSER1
NANS VARS2 LAMTOR5 HSPH1 TRMT61B AGFG1 TMSB10 FOSL2 PUSL1 STK32C CLCF1 INTS13 PLD1 LMTK2 PABPC4L GSPT1 FSTL3 SPIRE1 DTWD1 FAM185A SPCS1 GPRC5A ZNHIT2 ANXA7 BAZ1B
NSUN2 CCNI FRA10AC1 RPL36A HSPA6 BMF RPS3A PRKCD UPP1 LYL1 WWTR1 APIP PTCD3 YWHAE TSC2 POLM SFXN5 RPS5 CDC42BPA GSN ELOVL1 ALDH7A1 AOPEP FGL1 NPTXR
WSB1 PDZD8 NMNAT1 CXCL2 ANKH CDIN1 DHX33 SFPQ SEC61A1 DENND6B CASP9 GPT2 XRCC4 TTF2 ADAMTSL4 SNX16 TRAPPC8 ZNF395 CLPX KRTAP10-6 SLC38A1 S100P RRAGA GAS2L3 USP39
NDRG4 SMARCA4 MAP2K1 MRPS23 PLEC ULK1 POLK BLOC1S5-TXNDC5 ZNF584 AP5B1 ATG13 LATS2 SUFU KLHL20 SLC16A1 ADGRG1 TMEM54 SOWAHC TOR1AIP1 OTUD7B NIF3L1 RBAK DNAJB2 MRPL24 TMA16
MBOAT2 ANKRA2 MTCL2 WNK1 ADAT2 E2F2 PCIF1 RPRM STXBP5 GNA13 TEAD1 DCP1A COG2 MCM2 MASP1 DUSP1 TSSK3 STXBP1 MRPS6 CHURC1 PPARG MPI KMT2A ECD WRNIP1
SMARCC2 ANKRD28 ISCA1 MEN1 PGM2L1 METTL14 ZNF76 TIGD1 GEMIN8 SLC60A2 FIBP TGOLN2 KCNC4 NDUFAF8 UBE2O CCRL2 DPYSL2 CACTIN POLR2G COMMD4 TMEM167A UBE2V1 HERC5 TBCC SNRPA1
KRABD1 PTP4A2 VHL RPTOR ODAM KTN1 DNAI7 DYNLT4 C9 UFL1 SLC35B4 TULP2 GARS1 POLR1G SREBF1 MT2A FRG1 HNRNPF TAF6 KCTD10 ACO2 BMP1 PDCD7 HOXB9 RPS27
KLHDC10 ARL14 VPS29 SLC67A2 RIMOC1 ZSWIM1 RNF7 RAP2B TSLIG3B THBD TSEN34 FAF2 EXOSC6 DOCK10 PPCDC MDGA1 B4GALT7 HSBP1 RPF1 ITPRID2 PATL1 ERI2 DAW1 MASP2 PTPRE
SYNPO APTX RAB1A BZW1 CYTH1 ALOX12 NFKBIA RPL32 C19orf53 COMMD10 SLC3A2 PAXIP1 OPHN1 ZPR1 NOSIP GCDH RAB11A TGIF2-RAB5IF SPINDOC FOXRED1 VAT1 UBE2V2 PMPCA ASAP3 FAM76A
GREB1 MAX HLA-DMA NPLOC4 AP2B1 SMG5 DYNLT2B SIPA1L3 MSL3 BABAM1 OST4 CACNA2D3 CFAP54 ATP1A1 RSF1 TUBGCP4 CC2D1A ARFRP1 CPSF3 NEDD8 IER5L ADAMTSL5 WDR25 RAB31 ZNF707
ZNF326 EEIG2 ZCCHC4 BBOF1 TSC1 ACAA1 GOLT1B ID3 PTPN14 ZNF500 RBM48 ACBD4 SLC50A1 RETREG3 AUP1 GFI1B CRTC2 PSME4 BMP5 ZGPAT ST3GAL2 SPARC RIPK1 IPPK TP53INP2
PLA2G6 PUS3 FBXO15 MEOX1 WDR81 PSAP SRGAP2C RTEL1-TNFRSF6B DRAP1 POLR1A MRTO4 STK4 TRABD AGL HIPK3 TMEM203 SBK3 TERF2 PKM POLG SFXN2 ATP5PO SMIM10 FGF13 SLC4A1AP
INTS9 SCAMP5 SRPRA GFM1 SGMS1 ADCYAP1 AKIRIN2 METTL18 CAPZA2 REXO1 FOXH1 ACER3 ZFAT NMT1 GRAMD1B PLEKHA1 FLOT1 ANKRD33B WAPL CAMKK1 CSAD RNF187 DENND3 PSPC1 TMEM131L
ALCAM MSH6 POLR1F SMAD6 CRKL SFT2D2 SIK3 SGTA ATAD3A OAZ1 FOXO3 STAU2 PAFAH2 HSPA5 TFAM IPO4 INPP5A HERPUD2 ZBED3 FIS1 ANXA2 NHP2 RBM38 SERPINB2 KCNAB2
MAPK8IP3 SERPINB1 CSNK1G2 UBALD2 RHOBTB2 RPL24 CDK5 CYBA PHF20L1 SPG11 MR1 NIPSNAP2 DENND1A TMEM205 ACAD9 BCAT1 SYT12 STRBP GATAD1 HLCS ZNF473 ITGAE COX4I1 DAZAP1 SBNO2
TTI2 TCIM RAP1B PPP1R37 CAMKMT PARD3 PNKD CHRNB1 ARNT DRAM2 MADCAM1 NDUFA2 PRR12 CUL3 UBXN4 DMXL1 STK10 CACNB1 UTP11 PPP6C MFSD12 ZNF280A AK5 SAXO1 RPA2
FAM174B ARNT2 CFAP20 AP1S2 UBC STRIP1 OGDH MBTPS2 GALNT11 NR4A2 SHARPIN H2AC20 TOP6BL TUBG1 KIF18A ARRDC2 RORC PGRMC2 SNRPB2 ARL4A IWS1 BLOC1S5 NR1H2 KATNAL1 C1orf52
FBXO45 EFNA1 ZNF425 FAM133B C5orf22 MARVELD1 CIAO2A BEGAIN UNC50 SSBP1 EVI5L CTSA REXO5 CD55 FAM229B NELFB PTPN1 ZNF280D HNF4A MED15 CNTLN ARID1B C17orf75 PRR11 TCEA2
CSK BTN2A1 OGFOD3 FBXW11 SDR16C5 USP49 MTHFD1L SECTM1 POLDIP2 CISH IL20 ZFP69B POP1 HIPK1 PSMD12 ARID3B FLNB TSNARE1 NDUFA10 TSPAN1 NR2F2 SLC35G6 PCYT1A PSMA1 INO80B
PHF19 MICU1 NDUFB10 DCTN5 ZBTB35 TICAM2 ZBTB40 CDC42SE1 HTR5A FTH1 TMEM182 MRPS18B RASSF8 LIN28A MON1B RBBP4 PLXNB2 DIPK2A SPECC1 PYCR1 PRR14 MRPL3 LONRF1 PPP4R3A WDR48
PIPOX RNF149 MKNK2 RPL15 RSL24D1 CDC42EP2 USH1C TUBGCP6 BNIP1 DICER1 EIF4G3 VPS54 NFIC GPR157 USP22 C11orf68 TIMMDC1 SLC16A5 PCBP1 HGSNAT ST6GAL1 LHPP POU6F1 GMCL1 CHMP3
ZNF646 VGF ADSS2 MGAT5 METTL21A TXNDC9 PALMD IDI1 TRIM63 TVP23B ENOPH1 NOL7 RNF217 UBA1 PTRH2 TP53 SNX1 PEX26 CIRBP HEXD IL2RG IRF2BP2 WNT5A INHA ABCC3
ZNF830 TRAM2 EEF1AKMT2 GNAQ MTERF3 NDEL1 H2BC5 VAV3 QTRT2 KIF22 TPRN PPP4R3B ELP3 GDF9 AQR OS9 ARRB1 SKP1 TUBGCP5 DHX40 ACSF2 ZNF250 MISO1 RPS14 CSNK2B
NCOA3 ACADM ATP13A4 BICDL1 YPEL3 STX18 MRPS24 POLR2A RWDD3 SIRT4 ATAD5 GTF2H3 METTL13 ARF3 DCUN1D4 DOLK GAS1 CSTF3 PHLDA2 KLHDC9 CITED4 MYPN CPEB4 SNX12 CHD4
NDUFB7 WDTC1 ZPLD1 JADE2 ADGRG3 POMP MKRN2 ACER2 IRF2BPL TUBE1 HUWE1 CFB CCT6B IKBKG BRWD1 CDCA3 UQCC3 LYSMD1 DAP DUSP16 GPBP1 ACBD3 MYDGF WDR74 GPR108
TRMT10C PA2G4 PLAAT4 STRA6 LGALS3BP DNASE2 TBL1XR1 EHD2 RHOT2 RAPGEF3 NELFE TSEN2 ATP5MF-PTCD1 PTCD1 CHTF8 NUDCD1 PNPT1 MAN2C1 RAC2 AXDND1 SGK1 TPRA1 ALKBH3 TPM3 CAP1
KIAA1671 TNFRSF1A FRS3 NOXA1 ZMPSTE24 UNC13B FOXA3 EPC2 AGPAT2 SRI SSTR5 C10orf90 PES1 RANBP2 PRKAB2 MTHFSD PARP16 MYL6B SHMT2 SLC12A8 KIF27 SLC16A13 ENPP3 HMG20A PTPDC1
ATF7IP2 TAOK1 CCDC87 NFE2L2 NDC1 GDI1 ZNF589 XPOT MARF1 NDRG1 SUPV3L1 PER3 RCSD1 CP SPNS1 AFAP1 MRPS17 KRT8 PCYOX1 VWA5A TXNRD2 YIPF2 SNRPE KMT5B FASN
TMEM164 ACSL3 CSNK1E COLGALT1 CEBPA JRK SPTBN4 MAP3K7 SLC15A4 EDEM2 MRPL1 EXT1 PRMT7 RAB11FIP5 GLT8D1 UQCC1 SQSTM1 SACK1A FOXP2 RMI1 CANT1 ACVR1B PLEKHG4 ZFP62 TSPAN10
AJUBA RPS7 C1orf174 PHF23 ARMH4 GABARAPL1 ERP44 VPS9D1 PROSER3 ANKRD13D RAB3D BANP ACOT11 PTGES3 ALDOA ZNF174 AMZ2 LAS1L NR1H3 WNT9A CS NDUFV3 CSKMT SETD1B EMC1
SERTAD2 DNAJA3 TPRG1L CCDC85C NNMT RUSC2 RTP2 MAPK10 TRAF2 FDPS DNLZ CREB3L1 ENO1 ZBTB20 PURA WDR89 ALDH3A2 SMARCD2 FBXO31 SCYL1 LPIN1 TGIF2 DENND1B PPP1R16A GNS
CSTF1 UHMK1 BAX IGF1R CBX3 PARP1 CISD3 AHCYL2 CAPNS1 SKIL NUP205 HEATR1 OLFM1 DNM1L SCAF1 ITGA3 IMPDH1 C10orf71 ADAMTS14 OLR1 COASY CAMSAP1 MAP4K3 ZC3H3 METTL9
AURKA NUP93 DOK1 GPAM VIM ACYP2 PPFIA4 PSMB7 ADAMTS18 ANKRD16 FAM149B1 PLK2 MPPE1 ST6GALNAC1 SND1 CCNG1 YES1 TOMM7 OSBPL8 C19orf44 H2AZ2 ARHGAP21 LRRC37A3 ELAPOR2 RAB3GAP1
CRLF3 WBP2 ENTPD5 IFT20 ENY2 PRRG4 MAFG ZBTB12 ABCA10 PLEKHA5 UQCRQ TRAPPC3L RAX2 NUDT3 CACYBP RNF213 ADCK1 RABL2B RNF168 AHCTF1 MRPL11 NOXO1 ZNF385A HSD17B6 PLAG1
SOS1 MYO9B LY6K EIF2S2 KLC1 SLC39A10 UBE2D2 SPINK4 IER2 RIMKLB PPIL4 ASB6 CCT3 KBTBD7 PAN2 GPANK1 KPNA1 ZNF497 HERC4 MFSD11 TATDN3 COG8 DNAJB7 BCAP31 NFIB
MAP3K1 PRDX4 RPL6 VWA5B2 HACL1 BIN1 USP54 CAPRIN2 ZMIZ1 ZNF230 ABTB2 ICMT KIAA0586 SNRPB ZBED1 DTNA DDX51 ZC3H6 STX4 TPP2 MZT2B ANKRD54 FAM204A PCBD2 EIF2B4
NIBAN2 C8orf33 SPTLC1 SF3A3 OIP5 H2BC21 PORCN PIEZO2 NAGLU SPRYD4 RLF RPL18 VAMP2 UBALD1 ANAPC16 BCL6 COX7B G0S2 RAC1 MICOS13 KIF11 DEGS1 NAB1 SACK1D G6PD
HNRNPUL1 FBXO32 TXNRD1 KRT18 PRMT3 KLHL4 TOMM5 TRPC4AP CERT1 POMK ZCCHC8 NAMPT SRPK1 CPNE2 CYB5B RXFP4 ZNF165 PFDN4 NFAT5 AVL9 SRFBP1 PSMD9 UCP3 RBAK-RBAKDN BRME1
NDOR1 FRS2 B3GALT6 HSPB6 TRIML2 ABCG1 OAF DMAC2 RELB SCNM1 ACTB RPF2 SLC19A2 ANKRD65 SMAD3 KRR1 YIPF4 ZC3HAV1L SMAD7 DIO2 BLTP2 FTO MCRIP1 UROD MAP3K6
DAB2 TPCN1 EPB41L4A YRDC AMER1 USP12 CEP78 PTPA PHAF1 GOLGA5 ERVK3-1 RPL19 FOXO6 GFUS GFPT2 MAG INVS CWC25 EHMT2 PLRG1 ADTRP MAP7D1 WDR53 ZNF354A PODXL
NR4A1 AAGAB SLC25A18 NARS1 CCT8 RNF11 DPY19L1 PDE4D CALCOCO1 CCP110 SLC35F2 DNAAF1 PARN CDK5RAP2 VKORC1 FAM168B GABPB2 RCC2 CCDC146 NR3C1 B4GALT1 RRAGC SETD4 HERC1 HOXA1
RAB29 IRX3 SLC4A7 SAMD9L SERINC4 KIF3B ERAP1 TFAP2A SEPSECS ZNF331 FHL1 KLF6 AURKAIP1 HSDL1 SWI5 NCAM2 RO60 HSPA1B ZFPL1 POLR3A P2RX1 ENAH WDR44 TCF3 WFDC3
PRRG2 TRIR LARS1 ASF1A DCAKD SENP1 GRK4 SNAPC3 SH2D7 NAA38 SNX8 BRD9 CDH10 ERLIN1 ENC1 MAN1C1 FRMD4B JUNB WEE1 RBM26 MAN1A1 IST1 CCN2 ITGB1BP1 CDC40
TYW2 MAP3K8 ALG9 BIRC5 ANKRD46 NEK6 ARL3 DCUN1D5 PELP1 GALK2 CDK4 HTD2 PALB2 SCAND1 TBCD PANK4 NENF GABARAP ANO10 STAM PPHLN1 PPARD MEX3D SLC11A2 TECR
INTS4 OBSL1 PGM2 TMPO BRD3OS LGALSL FAM24B GPATCH3 JMJD8 PCSK6 UBA6 STX16-NPEPL1 PPP5D1P ADAM17 FAM222A ELANE BRI3 PDXK SNRPA SLC12A3 IMPACT MOGS PTPN21 TOMM6 IFRD1
CPA4 MRPL38 FHAD1 RPP40 AAMDC ATXN10 NDUFA7 UTS2B UFD1 C4orf54 MITF RANBP10 PI16 UNK CALM1 SH2D6 TOMM40L TNFRSF10D SEL1L PPP1R13L GAB3 TFEB LASP1 ABCA5 NFU1
ABHD11 USF2 BAP18 MTA2 ZNRF1 IRF3 S100A2 GEMIN6 SHLD1 TFPT MTF2 HIKESHI CIAO2B NARF GFER TTPAL WDR37 POLR3E CHD9 CECR2 ETFA SNX17 ATPSCKMT EPS8 TM4SF4
SLC25A39 ADAM15 TBX3 DDX47 KCTD5 OSCP1 LFNG STN1 PIGT ZBTB17 KATNBL1 CRYBG2 NR4A3 GDF11 ZNF668 CCDC83 C1orf74 NRG2 TCEANC2 TPPP COX5B SLC37A3 ZER1 CDKN1B TXNDC2
HTRA1 SLC44A2 MAP2K3 ZNF112 CDH5 CYP46A1 CBX4 ZFYVE16 ZNF444 FSD1L CPSF4 DUSP2 CEP19 DOCK5 SLC66A3 DDX23 TARBP2 YTHDF1 TBL1X DDB1 LTBR KLRK1 LZTR1 RDH10 TRUB2
EHD1 ZNF148 CHERP B3GALT4 GNAS ID1 AHNAK2 FAM227B DNMT3B PLOD2 ANP32A FAAH2 VWDE RPS21 SCYL3 NOC4L EIF1 FBXO42 SLC9A1 NR0B2 EPAS1 PAQR5 UBR1 TMC6 H1-4
ZNF225 PSMD4 PRICKLE4 DNAJA1 CMTR2 MDH1 RPS3 LAMA4 ZNF621 SLC4A2 ATG16L2 DOLPP1 IQCH IFT56 ATL3 DAGLB KANK2 CREBL2 ADAR LSM10 TMEM115 KLF4 BAG6 LCNL1 UGT1A6
LCOR ZKSCAN4 PCSK9 LAMC1 PSMA7 TTI1 CLEC16A TARDBP AKTIP DHX8 STOML1 ZP3 MITD1 DGAT1 AXL H4C1 PIWIL4 GBA1 EIF1B WDPCP CALR3 FZD1 HAUS6 FPGS PDE4C
PDE1A PEX3 SURF2 NMI WDSUB1 XPO6 CSTB ABCA7 TXNDC11 NCBP3 ANKRD1 CCAR2 JUND PRSS23 TDRD3 TRIM67 APOA2 NCAPG2 PTPRM APOO ASB8 SMPD4 NDUFS5 CEP85 TGIF1
PIH1D1 FREM2 SNRPD1 STAG2 SKP2 C15orf61 MMACHC NKAP JPT1 TOP3B PPP1R12B HIBADH SAMD8 BCO2 TEC PSMB3 ZNF580 C3orf86P SRRM2 LRP3 C4BPB GALNT12 DGKD ENG BRD7
RBM34 LHX4 FAAP24 ACOT8 DCAF8 SPIRE2 KAT6A EIF4A2 LAPTM4B HNRNPA3 UBXN2B GOLGA2 C1orf226 SMARCAL1 INKA2 NR2F6 HOOK2 C2CD2L RPL8 PPP1R2 CHURC1-FNTB ZNF554 SHC1 ZNF217 NME2
ARMC1 PRPF3 GNPTG PHF13 MOSPD3 CFAP107 GPS2 FYCO1 RGS5 GLRX3 CCNL1 RABGGTB SERPINI1 SNAI1 RPS17 KDM5C RPS6KA1 HIF1AN TMED7 DRG2 ZBTB7B CCDC47 AIRIM EPPK1 LGR4
PER2 TST INO80E ATL2 SMC2 COMMD1 RBM39 RGS20 HTRA2 NAIF1 PREPL TMEM140 CAPN15 CTNNB1 GLI4 TMBIM6 LDB1 PRDX6 BTK FOXP4 DAP3 LAMA2 CACFD1 COMMD2 ZMYM5
THYN1 MAPKAPK3 PRAG1 PPP1R8 SCAPER SETD5 CTNNA1 ALDH18A1 SLC75A1 FKBP8 C11orf86 NADK IL1R1 WDR83 CCDC88B THRB C19orf38 ZNF155 MAST1 ODAD1 ZFAND5 KBTBD6 RCOR2 EIF3B TCF7
PHKA2 HIVEP1 AAR2 RBM15B TJP3 SIRT5 ELL2 CHCHD7 MYD88 DNTTIP1 NUDT9 SEC62 HIRIP3 STAU1 C17orf67 MCRIP2 PTK6 EIF4E GSDMD ENOSF1 GAPVD1 ZNF324B ST3GAL4 EIF3F ZW10
TTC39C SCAF4 JADE1 LRIG2 COX7C ANAPC10 SYNM AMOTL2 SHANK2 U2SURP ZNF785 GLG1 SNX3 CDC45 TRIM69 SKIC2 ELF2 SSH1 CFD HAUS8 GORASP1 ERI1 CCDC192 RCOR3 COL12A1
CRIP2 FBXL19 WDR82 TSFM KRT80 LCORL DLST ZFYVE1 ERH USP31 ZNF41 SLPI PRPF6 BMAL1 CFAP43 SEPTIN9 FHL2 GPR107 NSMAF SPATA2 PEF1 ARPC4-TTLL3 TMEM254 IFT54 NXN
TBC1D31 TMEM259 SLC12A6 SLC38A9 GCNT2 CDCA5 SNRNP48 NIP7 PLEKHA8 RPL27A TAF5L CENPT MPST CSRNP2 LMO7 HES1 MTMR1 KLHL12 ZC3H18 ABTB1 TOB2 LRRC27 CDC73 ETF1 MTOR
FAM13A RBL1 TRAPPC3 EIF3G XRCC6 CHI3L2 PDCD6 SNN TRA2B ZNF581 TASOR2 CHTF18 ZNF740 RPS15 VPS25 GART RAB30 ATG101 SAV1 PCID2 ING3 RAB8A CCDC137 KATNB1 SLCO4A1
EML2 PRCP PTPN6 NUP153 H2BC18 FASTKD1 RPL36 RPRD1B STRADB ORMDL1 CSNK2A2 TBP APOBEC3B LHX2 YJU2 FBXL14 LRP5 MED23 ARL6IP4 HINT3 MAFK PIH1D2 ST6GALNAC2 RHOT1 DMAP1
RPS2 CFL1 CNPY2 ZNF654 COQ4 VRK3 ZNF821 GSTCD MAP1LC3B SLC25A16 CCDC163 TIPIN ATP13A2 SNAP47 POLDIP3 NANOS3 FLCN SFR1 GRHL2 AP1G1 NSL1 ARF4 IK DPP9 BHLHE40
HECTD3 RGS2 MRI1 WDR87 TOE1 DERPC PSD3 CD59 COX16 CDK11A KAT5 SPRYD7 TEX14 HROB INTS6 MSI2 COIL NOC2L YIF1B FAM120B YDJC PIK3R2 ODR4 RXFP1 DIP2A
NTPCR MAD2L1BP MGRN1 GNB5 H1-0 APLF MTRR SORBS3 EED YY1AP1 ARIH1 MPND FANCI TMEM59 DGAT2 WHR1 STIP1 R3HDM4 HSD11B1L BICD2 TXNL1 SPDYC PHLDB2 RINT1 TSACC
IFI6 OPA1 LSM5 ST6GALNAC6 GPKOW SFI1 ETFRF1 GPR137 ZNF26 CGA USP48 PEX12 RIC8B RPL22 PAIP1 LRRC59 MTG1 TPR SZRD1 OCEL1 PPTC7 MRPL55 TENM3 PCBP2 SKIDA1
CCDC159 ST3GAL1 EMG1 SLC35B3 BAIAP2 CEP128 KLF3 MCL1 NUDT13 FBXO22 LATS1 C2 LLPH HEATR5A SPAG9 TRAPPC9 CAPN5 SEMA7A NKAPD1 LTA4H RHOBTB3 ITGB1 TGS1 PHF20 DSTYK
TSLIG1 SENP5 PANK3 UBA5 MDM2 FBXW2 EIF4ENIF1 ZBED8 NUF2 RPL37 AHSA1 RRP1B MAK16 AAMP CCNC LPIN3 PRKAB1 TUT1 SLC48A1 SPINK5 EEF1AKMT4 DCLK2 STX6 RAD51C LUZP1
TRAF7 RUMY2 SLC7A6OS HMBOX1 ITSN1 CCDC124 DESI2 MAOA TKFC ZNF774 PPP1R3C BMP7 CHCHD2 ZNF286A RPL13 PPM1B KDM1A IL12RB1 TMEM245 R3HCC1L DDR1 SNX9 TRIM26 ZZZ3 CFP
SEC24C C12orf43 FLAD1 ZFAND2A PTOV1 PAK4 LIMA1 PRCC CEP170 OPLAH PELI3 DUS2 PI3 UTP15 ETFBKMT IER5 CCDC194 ZNF496 CMPK1 ZMYND8 PSMG4 CRBN DHDDS ATG16L1 LAMP1
SMUG1 CPAP TIMM23 ZXDB UQCRFS1 MSMO1 PBK HSPA1L PLAU SELENOH HNRNPU RBM47 HYAL2 EBAG9 FBXL8 HNRNPK C6orf62 RNF126 PROKR1 UQCC4 NDUFAB1 TLN2 HNRNPDL TMEM150A BACE2
RALBP1 MKLN1 TEX2 VPS72 DNAJB1 CRK GOLM2 TGFBR3 ERLIN2 TACC1 CES2 VDAC2 CCDC191 UCHL5 POLB PPP1CB PEX11G ASB5 TEX12 TMEM233 PRKCH SDE2 API5 UGGT1 MAP4K4
PIGL THRAP3 RAD51D PTDSS1 MICAL2 SAP30L ABT1 GAPDH C8orf58 ABHD13 DUSP5 RPGRIP1L STK35 ARID5A NGRN SLC25A25 NONO MICALL1 BAMBI FEZ2 ACP6 DFFA CFDP1 MRPS31 SRSF1
SEC11C CCT5 USP3 RYR2 MUTYH CCDC107 POLR3B EIF4G1 TASOR PPIP5K2 MRM3 SEMA3B ZCCHC24 ELOB NDRG3 SRD5A3 PTGS2 PDIA5 PTDSS2 ZNF316 GAREM1 MTFR2 IDH3A MFAP3L CMTM3
PPAN NUP188 TTC21A WASF2 RELT SMIM29 HMGA1 PITPNM1 ZNF512 CROT CDKN2C CYB561 S100A10 PDLIM5 PEX13 AIF1 FCGR2A MRPL44 TSPAN19 NEDD4 GALE EP400P1 GNAZ SNAP23 PAIP2
RFX2 SLC49A4 GTF2H4 MEAF6 LMO2 FOS ADRM1 RPS26 SDCCAG8 EVA1C PDE7A FRMD8 ZFP36L1 ALG10B PINK1 ZNF276 KCNMB3 PTPRH CSNK2A1 PREX1 HEG1 RPLP1 GIN1 GAN VRK1
TXK STAT3 KCNK1 GTF2IRD1 COX8A RND3 IL23A SPHK2 GMEB1 UCKL1 DLL1 FAM168A ATPAF2 ANAPC5 YEATS2 SYDE1 ESYT1 RARG EMC8 SNAPC4 SP2 TSPOAP1 CNPY4 VIPAS39 VASP
SPACA6 COPS9 TRIM41 POLR1H HDGF TRIM25 VCL TMCO1 DAGLA ARFGAP1 SURF1 ZNF598 UHRF2 EIF4E2 FAF1 FAM91A1 OSR2 VEGFA ZNF335 BRPF1 SSH3 CLIP1 ZDHHC4 CSGALNACT2 GID4
RPS28 IGSF8 SRGN RRP15 MRPL48 DDX54 CHD1 KLF2 CTBS PEMT FASTKD3 CNIH4 CTSZ POGK AOAH HDDC3 FAM120A ULK4 AQP3 ING4 GPCPD1 BCL2L12 EIF2B5 ZBED8L PLA2G12A
SOX6 AKT1 TFRC RASAL2 COPS2 ZXDA ZSWIM3 XPO7 PLSCR2 SPTAN1 NR6A1 CGGBP1 GSK3B SLC67A1 LMNA SLC39A13 TMEM121 PRSS36 C1orf159 STIM1 BASP1 REXO2 PCGF2 IQANK1 SIL1
VMA12 TGFBI UIMC1 PBX1 STOX1 VMP1 VPS13D SMIM10L1 L3MBTL2 GGH HES6 SPOUT1 PTPN7 RAD9B SLC7A5 ZNF627 MAFA KLRD1 PPIB WDR83OS GALNT10 RDX SSR1 SCAF11 RPL36A-HNRNPH2
ARID5B GLP2R SUPT4H1 ERGIC1 SLC5A3 DENR VPS35 PMS1 WDR24 SCRIB FASTKD5 RPL38 SUDS3 DDX25 CYB5D1 ERCC5 RSRP1 BANF1 MCOLN1 SEMA5B RAB14 ZNF655 WDR70 TBX6 GNAL
CHEK2 LAMTOR2 PHB1 ZNF436 EIF2B1 NOP14 TMC1 PLIN5 CHFR BOD1L1 EIF4G2 CASP4 ORC6 FAM241B RPS12 TMEM86A RNF38 PLA2G4C PRKCI ABCD1 CMIP SCN1A HRH1 LTBP1 ADPRS
SYP POR KPNB1 SLC45A4 YPEL5 HMCN1 FBH1 TRAK2 COMMD6 SRCIN1 FSCN1 DNAH11 NFE2 NME1 ZNF596 MAN2A2 PDHX CKAP5 ZNF687 RBBP5 ARV1 HPSE LIFR GABRE ARRDC3
MEMO1 CUEDC2 TTC39A TBC1D12 KPNA7 RHOC INO80B-WBP1 SACK1F FYN BRD3 R3HCC1 DEPDC5 N4BP3 RAN NLE1 EDEM1 ZC3H12A TMEM41A EDNRA ZNF605 TSNAXIP1 ATP5MF H3C1 OAS1 KRT16
CNIH1 KIAA1958 MCCC2 STK40 HM13 PRDX1 GATC SLC19A3 ARPC4 PPEF1 CLPTM1L NAPEPLD S100A16 GCN1 PIP5KL1 LRRC37B NKIRAS1 TMEM11 ZBTB26 DYNLT3 GDF15 OR13C2 DDX49 CIB4 EMC7
SLX9 AHI1 ACP2 ATG5 MCF2L STX10 SLAMF6 BDKRB1 ATR LRRC61 HR SLC29A1 RFX7 QTMAN ID2 MFHAS1 ARHGAP45 SH3GL1 MARCHF2 STMN3 CLK3 IL1RAP EIF2D ZNF786 TRIB1
GPR21 MAT2A TRIM33 TPD52 LMTK1 GLRX2 CEBPZ DUT NEURL2 RP9 OTULIN RPS6KB2 CNEP1R1 PHLDA1 STX16 SEMA3F CTNNAL1 SLC30A5 ALDH3B1 UBE2F DDX42 UBQLN4 ITPK1 STAP2 BBX
FMC1 RPIA CWF19L1 CALM3 PKN1 DNAJC6 LRRC75B VPS33A NDUFC2 EYS FIRRM SUPT7L NPHP1 MBD2 USP36 UBE3B BRF2 HARBI1 GLOD4 SHQ1 HEXIM2 ADO C8orf76 WDR36 SLC6A6
MNAT1 SACK1H NDUFA12 PERP ANXA11 SLC8B1 COG3 AARS1 NTAN1 RFTN1 BACH2 HNRNPA2B1 GATB ACKR3 SBNO1 STK25 SLC35E1 ADPRHL1 MCTP1 CTU1 NTHL1 GALT PDE8A NDUFAF1 TPI1
SYMPK MUS81 STK3 ITPRIP PLXND1 CCDC126 TM9SF3 NEDD8-MDP1 SON SYF2 AVPI1 GSTM4 RC3H1 SLC23A1 FBXO48 NUMBL PTP4A1 VSIG8 MTM1 RTL10 WRAP53 TCP11L2 RTEL1 CARD8 BCORL1
NEK10 ZKSCAN2 RABGAP1 DGLUCY FAM124B TRIB3 LIN37 BNC2 C5orf34 NCOR2 CCDC77 IDH3B BRD2 ZNF527 DDX17 HSP90AA1 ZDHHC14 FMNL3 HNRNPAB MET CLU CORO2A ZNF783 H2AC6 CEPT1
RANGAP1 CDK13 MPP2 CEBPD NDUFC2-KCTD14 PHYHIP PEAK1 CNOT1 CNBD2 TEKTIP1 KIF1B SKI JSRP1 COPS8 METTL2B TMEM79 SLC44A1 MAN1B1 DBP YKT6 TRDMT1 MLIP DNAJC11 CDKN1A INTS5
SALL4 TRAM1 DUSP14 COA5 CCNDBP1 YAF2 SLC25A28 BTBD19 ZNF689 SLC20A2 DAAM1 CRB1 ANGEL2 TRIM4 TRMU IFRD2 NKAIN4 ZSWIM8 TMEM14B PDE7B MEIS1 TRNAU1AP MBTD1 ADCY9 INTS1
P4HB MED18 ZNF77 AP2S1 HASPIN ECE2 ARHGAP15 ZNF207 CAPZA1 FRAT2 ITGA2 NDUFAF7 DHRSX VPS50 NHERF2 MIDEAS UBE2F-SCLY SORD EIF2AK1 ADAMTS1 BOLA1 ITPR1 PAK2 CITED2 PLSCR3
EPHB2 MKRN3 PPRC1 SLC39A3 HSPBAP1 RRM1 THEM4 MRPS16 SEH1L PTMA ZNF398 TCEANC AOX1 CPNE7 ZDHHC23 CDIPT NPW DRC10 INTS12 NRP1 PAXBP1 ZNF510 PGAM5 CCDC57 ENTR1
TMEM160 CEP89 SIRAL2 TAGLN2 RBM28 QRICH1 H3-3A LEPROTL1 DAPK2 EEF1AKMT4-ECE2 OSGIN2 ADAMTSL1 ORMDL3 TTC33 RAET1E CPSF1 THADA NOL11 TMED1 TSSC4 GPR37 FEM1A NOG TAF4 MED4
TSKU CLNS1A CCN1 GDPD5 DPYD SUGCT DTNB TIMP1 ABCF2 COPA TUBB2A GTSF1 AKR1B1 RAD51B PABPC4 FAM120AOS EXD3 C18orf21 IFTAP RPS13 P3H2 ZSCAN29 CDCA7 PHF5A ZSCAN31
FAM8A1 DVL2 EPGN SMURF2 SIGMAR1 RUNX1T1 OGT

Transcription factor: PYGO2 (pygopus family PHD finger 2)
